# positive regulation of muscle atrophy

Organism: Canis lupus familiaris
Source: Gene Ontology annotations
Aspect: biological process
Evidence codes: IEA electronic annotation

Any process that activates or increases the frequency, rate or extent of muscle atrophy.

Genes annotated directly (2):
- FOXO3 (forkhead box O3): involved in, IEA
- MYOG (myogenin): involved in, IEA

Identifier: GO:0014737
Parent terms: is a regulation of muscle atrophy; is a positive regulation of muscle adaptation
Regulates: positively regulates muscle atrophy
